Organism: Canis lupus familiaris
Source: Gene Ontology annotations
Aspect: molecular function
Evidence codes: IEA electronic annotation

Genes annotated directly (3):
- EZH1 (enhancer of zeste 1 polycomb repressive complex 2 subunit): enables, IEA
- EZH2 (enhancer of zeste 2 polycomb repressive complex 2 subunit): enables, IEA
- NSD3 (nuclear receptor binding SET domain protein 3): enables, IEA

GO term: histone H3K27 trimethyltransferase activity
Catalysis of the reaction: L-lysyl27-[histone H3] + 3 S-adenosyl-L-methionine = 3 H+ + N6,N6,N6-trimethyl-L-lysyl27-[histone H3] + 3 S-adenosyl-L-homocysteine. This reaction is the successive addition of three methyl groups to the unmethylated lysine residue at position 27 of histone H3, producing histone H3K27me3.
Identifier: GO:0140951
Synonyms: histone H3-K27 trimethylase activity; histone H3K27 mono/di/trimethylase activity; histone H3K27 trimethylase activity; histone lysine N-trimethyltransferase activity (H3-K27 specific)
Parent terms: is a histone H3K27 methyltransferase activity
